juvenile rheumatoid arthritis
Homo sapiens, Harmonizome dataset GWASdb SNP-Phenotype Associations

A rheumatoid arthritis that involves an autoimmune disease onset in children under 16 which attacks the healthy cells and tissue of located_in joint. (Human Disease Ontology, DOID_676)

Link: http://jjwanglab.org/gwasdb/gwasdb2/gwasdb2/go_trait/HP:0005681
Set type: phenotype
Association: gene-phenotype associations by manual GWAS curation
Measurement: genetic association by data aggregation from genome-wide association and other genetic association studies

Genes (64):
TSBP1, PTPN2, TIMMDC1, REEP3, JMJD1C, NRBF2, VTCN1, MAGI3, LAMA1, NGF, EDAR, CHRND, FRA10AC1, SCML4, PVT1, MYH13, ANTXR2, LAMB4, HM13, DMRTB1, RNLS, THADA, CLASP2, MKRN2, PEBP4,
ADAD1, SLC9A9, TTC28, DPP10, MGLL, RAF1, ATP6V1B1, LOC285423, DPY19L1P1, RPS6KB1, BCAT1, JDP2, COL1A2, ZNF160, SPRED2, TSPAN9, RAP1GAP2, NCK2, PMP22, ATG5, ADGRL4, ALDH1L1, PTPRS, ZNF365, IGSF5,
ALDH18A1, AHI1, EPHA5, SLX4IP, TMEM178A, GAD2, COG6, GALNT18, LTF, AMBRA1, ADGRV1, VPS13B, STAT4, LRRFIP1
